hyperprolactinemia
Saccharomyces cerevisiae S288C, Alliance of Genome Resources disease annotations

An acquired metabolic disease that has material basis in the presence of abnormally-high levels of prolactin in the blood.

Identifier: DOID:12700
Synonyms: HPRL; Hyperprolactinaemia; hyperprolactinemias; Inappropriate Prolactin Secretion; Inappropriate Prolactin Secretion Syndrome; pregnancy-related A-G syndrome
Parent terms: is a acquired metabolic disease; is a hyperpituitarism
Evidence codes: IEA electronic annotation

Associated genes (2):
- BPT1 (ATP-binding cassette bilirubin transporter BPT1): marker via orthology, IEA based on Abcc3 (Rno)
- YCF1 (ATP-binding cassette glutathione S-conjugate transporter YCF1): marker via orthology, IEA based on Abcc3 (Rno)
